cellular response to ozone (GO:0071457)
Arabidopsis thaliana, miEAA, GO Annotations indirect mature

microRNAs (3):
ath-miR398c-3p, ath-miR398a-3p, ath-miR398b-3p
